Organism: Homo sapiens
Source: Harmonizome dataset GO Biological Process Annotations 2015
Set type: biological process

Genes (135):
- CCL3 (C-C motif chemokine ligand 3)
- BMPR2 (bone morphogenetic protein receptor type 2)
- PTPN2 (protein tyrosine phosphatase non-receptor type 2)
- PPM1F (protein phosphatase, Mg2+/Mn2+ dependent 1F)
- WNT3 (Wnt family member 3)
- RAC1 (Rac family small GTPase 1)
- MET (MET proto-oncogene, receptor tyrosine kinase)
- S100A7 (S100 calcium binding protein A7)
- PTPRJ (protein tyrosine phosphatase receptor type J)
- THBS1 (thrombospondin 1)
- PLXNA4 (plexin A4)
- ADGRA2 (adhesion G protein-coupled receptor A2)
- PLXNA3 (plexin A3)
- GAS6 (growth arrest specific 6)
- TGFB1 (transforming growth factor beta 1)
- SEMA3F (semaphorin 3F)
- CALR (calreticulin)
- PTK2B (protein tyrosine kinase 2 beta)
- SEMA5A (semaphorin 5A)
- CAMK1D (calcium/calmodulin dependent protein kinase ID)
- CCL7 (C-C motif chemokine ligand 7)
- LPAR1 (lysophosphatidic acid receptor 1)
- CCL5 (C-C motif chemokine ligand 5)
- CCR7 (C-C motif chemokine receptor 7)
- F2RL1 (F2R like trypsin receptor 1)
- ANGPT2 (angiopoietin 2)
- IL23A (interleukin 23 subunit alpha)
- NRP1 (neuropilin 1)
- FGF1 (fibroblast growth factor 1)
- LBP (lipopolysaccharide binding protein)
- XCL1 (X-C motif chemokine ligand 1)
- PADI2 (peptidyl arginine deiminase 2)
- HSPB1 (heat shock protein family B (small) member 1)
- CCL2 (C-C motif chemokine ligand 2)
- CXCL8 (C-X-C motif chemokine ligand 8)
- NOD2 (nucleotide binding oligomerization domain containing 2)
- CXCL10 (C-X-C motif chemokine ligand 10)
- RARRES2 (retinoic acid receptor responder 2)
- SLIT1 (slit guidance ligand 1)
- PLA2G7 (phospholipase A2 group VII)
- TIRAP (TIR domain containing adaptor protein)
- KDR (kinase insert domain receptor)
- STX4 (syntaxin 4)
- SLIT2 (slit guidance ligand 2)
- CDH13 (cadherin 13)
- FGF4 (fibroblast growth factor 4)
- CXCR2 (C-X-C motif chemokine receptor 2)
- VEGFA (vascular endothelial growth factor A)
- S1PR1 (sphingosine-1-phosphate receptor 1)
- NCKAP1L (NCK associated protein 1 like)
- CXCL3 (C-X-C motif chemokine ligand 3)
- ARTN (artemin)
- IL16 (interleukin 16)
- CXCL1 (C-X-C motif chemokine ligand 1)
- MTUS1 (microtubule associated scaffold protein 1)
- EDN3 (endothelin 3)
- FGF10 (fibroblast growth factor 10)
- RAC2 (Rac family small GTPase 2)
- ZNF580 (zinc finger protein 580)
- TMEM102 (transmembrane protein 102)
- CCL19 (C-C motif chemokine ligand 19)
- AZU1 (azurocidin 1)
- FGF16 (fibroblast growth factor 16)
- PRKD2 (protein kinase D2)
- MMP28 (matrix metallopeptidase 28)
- GREM1 (gremlin 1, DAN family BMP antagonist)
- CXCL9 (C-X-C motif chemokine ligand 9)
- PDGFB (platelet derived growth factor subunit B)
- ROBO1 (roundabout guidance receptor 1)
- CREB3 (cAMP responsive element binding protein 3)
- NTRK3 (neurotrophic receptor tyrosine kinase 3)
- ROBO2 (roundabout guidance receptor 2)
- PF4 (platelet factor 4)
- EDNRA (endothelin receptor type A)
- FGF2 (fibroblast growth factor 2)
- VEGFD (vascular endothelial growth factor D)
- PRKD1 (protein kinase D1)
- PDGFRA (platelet derived growth factor receptor alpha)
- C1QBP (complement C1q binding protein)
- CCL21 (C-C motif chemokine ligand 21)
- CXCL11 (C-X-C motif chemokine ligand 11)
- CCR4 (C-C motif chemokine receptor 4)
- PPBP (pro-platelet basic protein)
- SEMA3A (semaphorin 3A)
- FGF18 (fibroblast growth factor 18)
- CXCL5 (C-X-C motif chemokine ligand 5)
- F7 (coagulation factor VII)
- C5 (complement C5)
- SCG2 (secretogranin II)
- CXCR4 (C-X-C motif chemokine receptor 4)
- DSCAM (DS cell adhesion molecule)
- PDGFRB (platelet derived growth factor receptor beta)
- IL6 (interleukin 6)
- CXCL6 (C-X-C motif chemokine ligand 6)
- CXCL2 (C-X-C motif chemokine ligand 2)
- NTF3 (neurotrophin 3)
- THBS4 (thrombospondin 4)
- PTPRO (protein tyrosine phosphatase receptor type O)
- HRG (histidine rich glycoprotein)
- CCR2 (C-C motif chemokine receptor 2)
- SERPINE1 (serpin family E member 1)
- MPP1 (MAGUK p55 scaffold protein 1)
- NOTCH1 (notch receptor 1)
- CCR1 (C-C motif chemokine receptor 1)
- F3 (coagulation factor III, tissue factor)
- S100A14 (S100 calcium binding protein A14)
- ELANE (elastase, neutrophil expressed)
- WNT5A (Wnt family member 5A)
- EDN1 (endothelin 1)
- C3AR1 (complement C3a receptor 1)
- EDN2 (endothelin 2)
- TNFSF14 (TNF superfamily member 14)
- MEGF8 (multiple EGF like domains 8)
- PF4V1 (platelet factor 4 variant 1)
- AGER (advanced glycosylation end-product specific receptor)
- SMAD3 (SMAD family member 3)
- ADAM17 (ADAM metallopeptidase domain 17)
- LYN (LYN proto-oncogene, Src family tyrosine kinase)
- ITGA2 (integrin subunit alpha 2)
- IL6R (interleukin 6 receptor)
- CD74 (CD74 molecule)
- VEGFC (vascular endothelial growth factor C)
- EFNB2 (ephrin B2)
- JAM3 (junctional adhesion molecule 3)
- CMKLR1 (chemerin chemokine-like receptor 1)
- PRKCA (protein kinase C alpha)
- WNT3A (Wnt family member 3A)
- USP14 (ubiquitin specific peptidase 14)
- STX3 (syntaxin 3)
- IL4 (interleukin 4)
- CXCL12 (C-X-C motif chemokine ligand 12)
- CXCL13 (C-X-C motif chemokine ligand 13)
- AIF1 (allograft inflammatory factor 1)
- C5AR2 (complement C5a receptor 2)
- ADAM10 (ADAM metallopeptidase domain 10)

Gene list: regulation of chemotaxis
Any process that modulates the frequency, rate or extent of the directed movement of a motile cell or organism in response to a specific chemical concentration gradient. (Gene Ontology, GO_0050920)
Link: http://amigo.geneontology.org/amigo/term/GO:0050920
